Transcription factor: ZSCAN9 (zinc finger and SCAN domain containing 9)
Species: Homo sapiens
Database: ChEA3 tissue library, muscle
Content: genes co-expressed with the factor in samples of this tissue

Co-expressed genes (298):
ITGB1BP2, ZNF134, ZSCAN16, VPS45, CFAP20, CYP2C8, ZNF627, ATAD1, BTF3L4, USP51, MTERF2, CIAPIN1, CCNT2, G3BP2, LDHB, SUPT20H, EPM2AIP1, ARHGAP42, MARK1, RANBP6, SUPT7L, SLC8A1, TRIM24, TIA1, ATXN7L3B,
PPP2CA, NEBL, PNMA8A, ZSCAN23, DENND5B, ZNF711, ZBED8L, SMG8, POLR2B, PALM2AKAP2, KCNMB4, C5orf24, FBXL22, KIFAP3, PANK3, CCDC141, TDG, ZNF418, FGD6, ZIK1, SGPL1, REST, MYOCD, MED12L, TEFM,
DUS4L, NECAP1, MOB1B, MYL4, ADGRL3, MAGEF1, TNNT2, CCNJL, TPM1, PRICKLE1, DIP2B, RYR2, RBFOX2, MLLT11, SEC61A2, PJA1, SCYL2, PKP2, RPF1, ERBB4, CDH2, ANKMY2, DNAJC6, LIN9, ZNF211,
HACD1, TSPYL4, DAAM1, OXCT1, FRMD4B, ZBTB5, SPSB4, ZMYM2, CDC23, DSP, SAMTOR, LAPTM4B, UBA3, KMT5B, ZNF730, SIPA1L2, CTD-2213F21.1, HBZ, RP11-799D4.1, KDM6A, HNRNPDL, RAB3IP, GRIP1, ERC2, CSRNP3,
DNAAF2, UNC5CL, ANXA3, ODAD4, FASTKD1, MSGN1, TJP1, SKIDA1, MTUS2, OR7E148P, XPR1, CTNND1, ALPK2, COMMD2, ZNF608, TRAPPC13, TRIP4, USPL1, RETN, CCNJ, PIGU, DNAJB5P1, RP11-259P6.3, STRN, QRICH1,
RP11-347H15.2, RP11-589N15.1, RP1-261G23.4, FRMD7, VN2R19P, ZNF223, PROX1, ZNF415, LONRF2P2, AC006427.2, MEX3A, APEX1, SNHG33, RP11-342F17.2, TMCC1P1, ZNF112, MRPL32, RP11-1K3.1, SLC38A1, TGFB2, PCMTD1P7, TRGV10, POPDC2, NLK, RP11-318A15.7,
ZNF649, FAM169A, IREB2, METAP1, PDE6B, MARK3P3, SMARCAD1, MDH1, RASL11B, RP11-511I11.1, ZNF317, EHD4, EXOC5P1, LGR4, CSRNP2, MIS12, GSTA9P, NARS1, EIF3M, C19orf81, KIAA1586, CXXC4, EPHX3, ZC4H2, CR1L,
HSPB3, SDK2, PRSS57, CASD1, IST1, TCEAL8, AJUBA, EZR, SNX4, ZNF155, PTPRD, ZNF10, ZNF256, TMX2, ATP5F1B, SCGN, ZNF582, ASF1A, RP5-874C20.8, RP11-415I12.2, H2BP2, SUCO, F9, FOXD4L1, OCIAD1,
CAPSL, AC010522.1, C1orf105, ATP1A1, RP5-1132H15.3, AP3M1, CADPS, PDLIM5, C5orf22, ANKRD50, FRMPD2B, MYOZ2, EPB41L3, CDK8, ZNF449, SH3GL3, SF3B1, SORBS2, RP5-875O13.7, ARMCX6, MARCHF7, FUBP1, PTPN21, AKIRIN1, RPL7AP10,
ZMAT4, TCERG1, CBX5, SMYD1, NHSL1, FAM241B, RPL5P1, TP53BP1, GNAS, ZNF614, ZKSCAN7, GRM3, MAPRE1, MTX3, SHROOM2, MAP3K7, MEF2A, CHST8, KIF26B, BMP5, SOX11, GALNT17, SYTL5, RIMKLB, GFM2,
NUDT4, CYP2J2, KIF21A, NOL11, AL358852.1, TIMM8A, ZNF254, MAPK1IP1L, TOP2B, IMPA1, POU3F1, RP11-490K7.4, DNM1L, TRIM55, MSANTD4, VIPAS39, ZNF35, FRS2, RPS3P7, CRLS1, ZNF763, BTRC, STK39, GCNT2, CD80,
RP11-729L2.2, FDXACB1, PWWP3B, NEK3, COL6A4P2, ZNF280C, TMEM223, MAPK1, NAB1, REPS1, LRRC40, SLC16A14, REEP1, CPSF3, ARMCX3, RASAL2, TRIM33, TAF11, DAG1, P2RY13, NCAM1, KCNH2, TBX20
